Organism: Homo sapiens
Source: Harmonizome dataset InterPro Predicted Protein Domain Annotations
Set type: protein domain
Association: protein-protein domain associations by sequence similarity to domain signatures
Measurement: association by computational motif search

Genes (27):
- HMGA1 (high mobility group AT-hook 1)
- CBX2 (chromobox 2)
- PHF20 (PHD finger protein 20)
- ZNF653 (zinc finger protein 653)
- SRCAP (Snf2 related CREBBP activator protein)
- SETBP1 (SET binding protein 1)
- KMT2A (lysine methyltransferase 2A)
- GLYR1 (glyoxylate reductase 1 homolog)
- ELF3 (E74 like ETS transcription factor 3)
- PATZ1 (POZ/BTB and AT hook containing zinc finger 1)
- KMT2C (lysine methyltransferase 2C)
- AHDC1 (AT-hook DNA binding motif containing 1)
- ZBTB24 (zinc finger and BTB domain containing 24)
- ZNF524 (zinc finger protein 524)
- PDS5B (PDS5 cohesin associated factor B)
- PRR12 (proline rich 12)
- HMGA2 (high mobility group AT-hook 2)
- KMT2B (lysine methyltransferase 2B)
- DOT1L (DOT1 like histone lysine methyltransferase)
- MECP2 (methyl-CpG binding protein 2)
- BOD1L1 (biorientation of chromosomes in cell division 1 like 1)
- FAM171B (family with sequence similarity 171 member B)
- ASH1L (ASH1 like histone lysine methyltransferase)
- PHF21A (PHD finger protein 21A)
- SCML4 (Scm polycomb group protein like 4)
- AHCTF1 (AT-hook containing transcription factor 1)
- BAZ2A (bromodomain adjacent to zinc finger domain 2A)

Gene list: AT hook, DNA-binding motif
Link: https://www.ebi.ac.uk/interpro/entry/IPR017956
